Organism: Arabidopsis thaliana
Source: Plant Cistrome DAP-seq (O'Malley et al. 2016)
Assay: DAP-seq on PCR-amplified, unmethylated leaf genomic DNA
Peaks: 11334
Target rule: peak summit from 1,000 bp upstream to 200 bp downstream of the gene start

Genes with a peak near their start (2788):
4CL8, 5-FCL, AAE1, ABA1, ABCA1, ABCB6, ABCG1, ABCG12, ABCI13, ABR1, ACA10, ACA3, ACA8, ACBP3, ACD1-LIKE, ACOS5, ACR5, ACR9, ACS8, ADK1, ADS4, AFO, AGC1.5, AGC1.7, AGL13,
AGL14, AGL19, AGL23, AGL28, AGL33, AGL39, AGL51, AGL52, AGL72, AGL94, AGL96, AGL97, AGL99, AGO4, AGO7, AGO9, AGP22, AGP24, AHBP-1B, AIRP2, AKR4C11, AL3, ALB3, ALD1, ALDH10A9,
ALE2, ALG12, ALIS1, ALKBH2, ALMT12, AMSH1, AMT1;4, AN, ANAC026, ANN5, ANNAT2, AOC3, AOP3, APS2, APX3, ARA12, ARF13, ARF3, ARFA1F, ARI12, ARI9, ARL2, ARPC1B, arpc2b, ARPN,
ARSK1, ARV1, ASB1, ASG1, ASG2, ASG4, ASG7, ASG8, ASL1, ASPG1, ASY2, AT-HSFA7B, AT1G01130, AT1G01270, AT1G01400, AT1G01800, AT1G01930, AT1G02830, AT1G03150, AT1G03390, AT1G03640, AT1G03670, AT1G03830, AT1G03890, AT1G04000,
AT1G04300, AT1G04350, AT1G04480, AT1G04625, AT1G04670, AT1G04720, AT1G04890, AT1G04900, AT1G05085, AT1G05170, AT1G05220, AT1G05270, AT1G05291, AT1G05550, AT1G05615, AT1G06149, AT1G06240, AT1G06265, AT1G06540, AT1G06790, AT1G06810, AT1G06880, AT1G07400, AT1G07440, AT1G07660,
AT1G07728, AT1G08120, AT1G08125, AT1G08180, AT1G08590, AT1G08610, AT1G09470, AT1G09480, AT1G09660, AT1G09710, AT1G10040, AT1G10050, AT1G10400, AT1G10586, AT1G10660, AT1G10750, AT1G11010, AT1G11020, AT1G11380, AT1G11410, AT1G11655, AT1G11925, AT1G11990, AT1G12000, AT1G12250,
AT1G12411, AT1G12440, AT1G12450, AT1G12540, AT1G12570, AT1G12590, AT1G12790, AT1G13370, AT1G13410, AT1G13448, AT1G13470, AT1G13510, AT1G13540, AT1G13608, AT1G13760, AT1G14250, AT1G14755, AT1G14910, AT1G14940, AT1G15190, AT1G15200, AT1G15270, AT1G15280, AT1G15870, AT1G16100,
AT1G16210, AT1G16220, AT1G16635, AT1G16640, AT1G16840, AT1G17130, AT1G17350, AT1G17630, AT1G17910, AT1G18210, AT1G18310, AT1G18320, AT1G18410, AT1G18420, AT1G18430, AT1G18440, AT1G18735, AT1G18820, AT1G18830, AT1G19373, AT1G19376, AT1G19396, AT1G19397, AT1G19480, AT1G19690,
AT1G20400, AT1G20405, AT1G20540, AT1G20590, AT1G20600, AT1G20640, AT1G21090, AT1G21245, AT1G21420, AT1G21470, AT1G21480, AT1G21520, AT1G21550, AT1G21560, AT1G21975, AT1G22320, AT1G22480, AT1G22520, AT1G22660, AT1G22720, AT1G22850, AT1G22860, AT1G22870, AT1G22890, AT1G22900,
AT1G22910, AT1G23110, AT1G23120, AT1G23180, AT1G23520, AT1G23530, AT1G23724, AT1G23850, AT1G24148, AT1G24210, AT1G24270, AT1G24290, AT1G24360, AT1G24390, AT1G24580, AT1G25240, AT1G25375, AT1G25390, AT1G25510, AT1G25520, AT1G26190, AT1G26208, AT1G26300, AT1G26380, AT1G26690,
AT1G26750, AT1G26761, AT1G26773, AT1G26797, AT1G27280, AT1G27350, AT1G27410, AT1G27435, AT1G27490, AT1G27610, AT1G27750, AT1G28040, AT1G28090, AT1G28140, AT1G28190, AT1G28250, AT1G28304, AT1G28306, AT1G28307, AT1G28390, AT1G28510, AT1G28720, AT1G28730, AT1G28820, AT1G29090,
AT1G29110, AT1G29250, AT1G29270, AT1G29418, AT1G29550, AT1G29560, AT1G29600, AT1G29710, AT1G29720, AT1G29730, AT1G29980, AT1G30050, AT1G30080, AT1G30350, AT1G30670, AT1G30790, AT1G31080, AT1G31620, AT1G31690, AT1G31710, AT1G32220, AT1G32610, AT1G32620, AT1G32630, AT1G32670,
AT1G32720, AT1G32740, AT1G32763, AT1G33010, AT1G33110, AT1G33610, AT1G33850, AT1G33925, AT1G34041, AT1G34220, AT1G34320, AT1G34340, AT1G34350, AT1G34480, AT1G34575, AT1G35375, AT1G35400, AT1G35420, AT1G35430, AT1G35560, AT1G35610, AT1G35617, AT1G35900, AT1G36070, AT1G36992,
AT1G40083, AT1G40390, AT1G42190, AT1G42699, AT1G42710, AT1G43005, AT1G43140, AT1G43680, AT1G43770, AT1G44180, AT1G44740, AT1G44760, AT1G45063, AT1G45403, AT1G46554, AT1G46696, AT1G48200, AT1G48510, AT1G48900, AT1G49220, AT1G49405, AT1G49610, AT1G49790, AT1G49920, AT1G49930,
AT1G50040, AT1G50140, AT1G50290, AT1G50450, AT1G50470, AT1G50575, AT1G51840, AT1G51900, AT1G51990, AT1G52120, AT1G52140, AT1G52540, AT1G52855, AT1G52950, AT1G52990, AT1G53260, AT1G53360, AT1G53600, AT1G53930, AT1G54310, AT1G54590, AT1G54740, AT1G54840, AT1G55045, AT1G55140,
AT1G55160, AT1G55260, AT1G55440, AT1G55535, AT1G55590, AT1G55790, AT1G55805, AT1G55830, AT1G55950, AT1G56120, AT1G56130, AT1G56242, AT1G56310, AT1G56320, AT1G56460, AT1G56710, AT1G57690, AT1G58007, AT1G59630, AT1G59800, AT1G60320, AT1G60400, AT1G60410, AT1G60580, AT1G60680,
AT1G60900, AT1G61400, AT1G61470, AT1G61500, AT1G61540, AT1G61640, AT1G61750, AT1G61760, AT1G61790, AT1G62030, AT1G62045, AT1G62070, AT1G62110, AT1G62420, AT1G62450, AT1G62770, AT1G62935, AT1G63130, AT1G63190, AT1G63520, AT1G63740, AT1G63810, AT1G64260, AT1G64355, AT1G64470,
AT1G64580, AT1G64583, AT1G64590, AT1G64600, AT1G64920, AT1G65020, AT1G65220, AT1G65481, AT1G65483, AT1G65541, AT1G65560, AT1G65780, AT1G66100, AT1G66290, AT1G66620, AT1G66630, AT1G66640, AT1G66850, AT1G66930, AT1G67148, AT1G67170, AT1G67250, AT1G67410, AT1G67420, AT1G67600,
AT1G67680, AT1G67690, AT1G67700, AT1G67720, AT1G67760, AT1G67820, AT1G67865, AT1G67900, AT1G68030, AT1G68040, AT1G68185, AT1G68300, AT1G68568, AT1G68620, AT1G68630, AT1G68780, AT1G68810, AT1G68850, AT1G68860, AT1G69030, AT1G69150, AT1G69420, AT1G70050, AT1G70160, AT1G70200,
AT1G70220, AT1G70250, AT1G70360, AT1G70505, AT1G70630, AT1G70640, AT1G70860, AT1G70870, AT1G70985, AT1G71000, AT1G71180, AT1G71810, AT1G72175, AT1G72200, AT1G72410, AT1G72430, AT1G72760, AT1G73510, AT1G73610, AT1G73650, AT1G73760, AT1G73770, AT1G73980, AT1G74453, AT1G74456,
AT1G74510, AT1G74820, AT1G74860, AT1G75210, AT1G75290, AT1G75530, AT1G75550, AT1G75717, AT1G76290, AT1G76400, AT1G76480, AT1G76660, AT1G77200, AT1G77220, AT1G77250, AT1G77260, AT1G77270, AT1G77746, AT1G77770, AT1G78172, AT1G78250, AT1G78310, AT1G78420, AT1G78460, AT1G78865,
AT1G79260, AT1G79660, AT1G79780, AT1G79890, AT1G79980, AT1G80280, AT1G80290, AT1G80400, AT1G80450, AT1G80745, AT2G01023, AT2G01370, AT2G01410, AT2G01540, AT2G01790, AT2G01900, AT2G02630, AT2G02660, AT2G03490, AT2G03955, AT2G04031, AT2G04037, AT2G04050, AT2G04305, AT2G04380,
AT2G04480, AT2G05632, AT2G05635, AT2G06845, AT2G07215, AT2G07240, AT2G07363, AT2G07640, AT2G07687, AT2G07722, AT2G07739, AT2G07765, AT2G08986, AT2G09838, AT2G09840, AT2G10014, AT2G10260, AT2G10921, AT2G11773, AT2G11851, AT2G11910, AT2G12646, AT2G12935, AT2G13450, AT2G13630,
AT2G14000, AT2G14870, AT2G14880, AT2G15010, AT2G15110, AT2G15185, AT2G15580, AT2G15930, AT2G16015, AT2G16220, AT2G16270, AT2G16450, AT2G16460, AT2G16510, AT2G16535, AT2G16586, AT2G16592, AT2G16595, AT2G16620, AT2G17000, AT2G17010, AT2G17240, AT2G17340, AT2G17556, AT2G17680,
AT2G17830, AT2G17930, AT2G17940, AT2G18690, AT2G18721, AT2G19146, AT2G19220, AT2G19340, AT2G19410, AT2G19530, AT2G19700, AT2G19710, AT2G19730, AT2G19740, AT2G19910, AT2G20060, AT2G20560, AT2G20562, AT2G20625, AT2G20721, AT2G20722, AT2G20723, AT2G21200, AT2G21260, AT2G21570,
AT2G21690, AT2G21700, AT2G22030, AT2G22230, AT2G22241, AT2G22270, AT2G22320, AT2G22425, AT2G22460, AT2G22620, AT2G22690, AT2G22820, AT2G23067, AT2G23090, AT2G23160, AT2G23700, AT2G23830, AT2G23900, AT2G23945, AT2G23960, AT2G24170, AT2G24280, AT2G24513, AT2G24755, AT2G25280,
AT2G25300, AT2G25430, AT2G25640, AT2G25670, AT2G25697, AT2G25980, AT2G25990, AT2G26130, AT2G26490, AT2G26865, AT2G27160, AT2G27315, AT2G27360, AT2G27540, AT2G27590, AT2G27670, AT2G28050, AT2G28120, AT2G28270, AT2G28410, AT2G28480, AT2G28510, AT2G29210, AT2G29250, AT2G29654,
AT2G29920, AT2G30060, AT2G30320, AT2G30530, AT2G30670, AT2G30760, AT2G31100, AT2G31141, AT2G31590, AT2G31862, AT2G31990, AT2G32470, AT2G32880, AT2G32885, AT2G33051, AT2G33140, AT2G33175, AT2G33220, AT2G33300, AT2G33370, AT2G33390, AT2G33720, AT2G33760, AT2G33793, AT2G33850,
AT2G33920, AT2G33930, AT2G33940, AT2G33950, AT2G34010, AT2G34140, AT2G34300, AT2G34310, AT2G34320, AT2G34330, AT2G34357, AT2G34380, AT2G34480, AT2G34510, AT2G35090, AT2G35220, AT2G35612, AT2G35637, AT2G35744, AT2G35747, AT2G35750, AT2G35810, AT2G36261, AT2G36340, AT2G36410,
AT2G36700, AT2G36881, AT2G36885, AT2G37130, AT2G37140, AT2G37160, AT2G37890, AT2G38070, AT2G38160, AT2G38250, AT2G38255, AT2G38300, AT2G38465, AT2G38890, AT2G39110, AT2G39170, AT2G39270, AT2G39410, AT2G39430, AT2G39440, AT2G39560, AT2G39670, AT2G39690, AT2G39805, AT2G39850,
AT2G40070, AT2G40280, AT2G40560, AT2G40660, AT2G40710, AT2G40711, AT2G40815, AT2G41470, AT2G41473, AT2G41590, AT2G41800, AT2G41810, AT2G41820, AT2G41830, AT2G41950, AT2G42030, AT2G42060, AT2G42290, AT2G42360, AT2G42460, AT2G42510, AT2G42670, AT2G42710, AT2G42910, AT2G42930,
AT2G43030, AT2G43210, AT2G43230, AT2G43560, AT2G43660, AT2G43670, AT2G43690, AT2G43730, AT2G43740, AT2G43745, AT2G44320, AT2G44330, AT2G44660, AT2G44830, AT2G44925, AT2G45030, AT2G45412, AT2G46160, AT2G46170, AT2G46192, AT2G46250, AT2G46380, AT2G46520, AT2G47100, AT2G47310,
AT2G47570, AT2G47680, AT2G47690, AT2G47870, AT2G48030, AT2G48121, AT2G48160, AT3G01329, AT3G01331, AT3G01340, AT3G01360, AT3G01430, AT3G01516, AT3G01800, AT3G01870, AT3G01961, AT3G02200, AT3G02220, AT3G02590, AT3G02670, AT3G02832, AT3G02890, AT3G03170, AT3G03500, AT3G03726,
AT3G03770, AT3G03890, AT3G04300, AT3G04550, AT3G04760, AT3G04855, AT3G04990, AT3G05080, AT3G05150, AT3G05160, AT3G05230, AT3G05345, AT3G05400, AT3G05640, AT3G05700, AT3G05755, AT3G05910, AT3G06000, AT3G06090, AT3G06170, AT3G06180, AT3G06270, AT3G06280, AT3G06320, AT3G06460,
AT3G06545, AT3G06770, AT3G06868, AT3G06950, AT3G07055, AT3G07320, AT3G07425, AT3G07660, AT3G07850, AT3G07860, AT3G08570, AT3G08636, AT3G08640, AT3G08650, AT3G09280, AT3G09405, AT3G09500, AT3G09595, AT3G09680, AT3G09700, AT3G10610, AT3G10750, AT3G11060, AT3G11070, AT3G11100,
AT3G11165, AT3G11280, AT3G11285, AT3G11415, AT3G11591, AT3G11620, AT3G11680, AT3G11920, AT3G12510, AT3G12590, AT3G12730, AT3G12930, AT3G13000, AT3G13225, AT3G13340, AT3G13662, AT3G13686, AT3G13740, AT3G13770, AT3G13898, AT3G13930, AT3G14067, AT3G14360, AT3G14595, AT3G14750,
AT3G14760, AT3G14920, AT3G15110, AT3G15120, AT3G15410, AT3G15490, AT3G15680, AT3G15760, AT3G16330, AT3G16560, AT3G16710, AT3G17020, AT3G17060, AT3G17130, AT3G17155, AT3G17365, AT3G17380, AT3G17410, AT3G17500, AT3G17580, AT3G17770, AT3G17780, AT3G17845, AT3G18282, AT3G18410,
AT3G18620, AT3G18640, AT3G18870, AT3G19000, AT3G19080, AT3G19230, AT3G19235, AT3G19240, AT3G19460, AT3G19595, AT3G19615, AT3G19620, AT3G19880, AT3G19890, AT3G19910, AT3G20430, AT3G20700, AT3G20870, AT3G21130, AT3G21210, AT3G21330, AT3G21352, AT3G21600, AT3G21940, AT3G22040,
AT3G22142, AT3G22160, AT3G22180, AT3G22250, AT3G22350, AT3G22410, AT3G22436, AT3G22540, AT3G22730, AT3G22845, AT3G23245, AT3G23260, AT3G23470, AT3G23620, AT3G23740, AT3G23750, AT3G23955, AT3G23960, AT3G24065, AT3G24180, AT3G24190, AT3G24210, AT3G24230, AT3G24250, AT3G24670,
AT3G24830, AT3G25090, AT3G25150, AT3G25233, AT3G25240, AT3G25715, AT3G26250, AT3G26800, AT3G26850, AT3G26855, AT3G26860, AT3G26870, AT3G26990, AT3G27415, AT3G27590, AT3G27680, AT3G27845, AT3G28223, AT3G28230, AT3G28330, AT3G28440, AT3G28560, AT3G28610, AT3G28720, AT3G28990,
AT3G29075, AT3G29185, AT3G29375, AT3G29633, AT3G29970, AT3G30849, AT3G31950, AT3G32120, AT3G32896, AT3G32905, AT3G32940, AT3G33528, AT3G33530, AT3G41761, AT3G41979, AT3G42380, AT3G42560, AT3G42628, AT3G42630, AT3G42940, AT3G43270, AT3G43630, AT3G43840, AT3G43940, AT3G43980,
AT3G44120, AT3G44150, AT3G44380, AT3G44840, AT3G44980, AT3G45310, AT3G45320, AT3G45460, AT3G45560, AT3G45965, AT3G46300, AT3G46585, AT3G46700, AT3G46750, AT3G46960, AT3G47010, AT3G47020, AT3G47070, AT3G47190, AT3G47295, AT3G47342, AT3G47347, AT3G47348, AT3G47400, AT3G47480,
AT3G47490, AT3G47540, AT3G47560, AT3G47830, AT3G47840, AT3G47890, AT3G47940, AT3G48180, AT3G48208, AT3G48515, AT3G48640, AT3G48960, AT3G49000, AT3G49270, AT3G49550, AT3G49630, AT3G49800, AT3G49820, AT3G50010, AT3G50050, AT3G50300, AT3G50350, AT3G50370, AT3G50674, AT3G50730,
AT3G50780, AT3G50810, AT3G50825, AT3G51057, AT3G51120, AT3G51250, AT3G51450, AT3G51636, AT3G51640, AT3G51642, AT3G51644, AT3G51650, AT3G51940, AT3G51950, AT3G51980, AT3G52072, AT3G52105, AT3G52110, AT3G52220, AT3G52302, AT3G52330, AT3G52345, AT3G52510, AT3G52900, AT3G52960,
AT3G53294, AT3G53430, AT3G53600, AT3G53650, AT3G53770, AT3G53850, AT3G53860, AT3G53890, AT3G54085, AT3G54530, AT3G54570, AT3G54830, AT3G54980, AT3G55180, AT3G55290, AT3G55470, AT3G55520, AT3G55540, AT3G55550, AT3G55590, AT3G55680, AT3G55690, AT3G55795, AT3G55930, AT3G55940,
AT3G56130, AT3G56500, AT3G56520, AT3G56810, AT3G57350, AT3G57360, AT3G57730, AT3G57780, AT3G57900, AT3G57965, AT3G58090, AT3G58280, AT3G58340, AT3G58390, AT3G58430, AT3G58520, AT3G58530, AT3G58600, AT3G58610, AT3G58700, AT3G58910, AT3G58920, AT3G59110, AT3G59270, AT3G60210,
AT3G60380, AT3G60520, AT3G60750, AT3G60760, AT3G60960, AT3G60972, AT3G61117, AT3G61160, AT3G61310, AT3G61320, AT3G61360, AT3G61420, AT3G61550, AT3G61820, AT3G61825, AT3G62080, AT3G62780, AT3G62900, AT3G62930, AT3G62940, AT3G63020, AT3G63040, AT3G63233, AT4G00280, AT4G00467,
AT4G00500, AT4G00520, AT4G00810, AT4G00920, AT4G01023, AT4G01245, AT4G01350, AT4G01570, AT4G01575, AT4G01595, AT4G01600, AT4G01640, AT4G02210, AT4G02220, AT4G02230, AT4G02320, AT4G02465, AT4G02580, AT4G02715, AT4G02880, AT4G03120, AT4G03295, AT4G03298, AT4G03450, AT4G03470,
AT4G03490, AT4G03500, AT4G03566, AT4G03570, AT4G04180, AT4G04601, AT4G05090, AT4G05380, AT4G05494, AT4G05540, AT4G05553, AT4G06676, AT4G06744, AT4G07820, AT4G08151, AT4G08780, AT4G08800, AT4G08869, AT4G08967, AT4G09012, AT4G09170, AT4G09440, AT4G09450, AT4G09490, AT4G09530,
AT4G09647, AT4G09731, AT4G10030, AT4G10190, AT4G10400, AT4G10450, AT4G10470, AT4G10490, AT4G10510, AT4G10530, AT4G10940, AT4G11170, AT4G11300, AT4G11580, AT4G11590, AT4G11911, AT4G12210, AT4G12280, AT4G12340, AT4G12731, AT4G12870, AT4G12890, AT4G12900, AT4G13540, AT4G13550,
AT4G13615, AT4G13780, AT4G14103, AT4G14120, AT4G14342, AT4G14450, AT4G14480, AT4G14548, AT4G14720, AT4G14990, AT4G15075, AT4G15150, AT4G15160, AT4G15240, AT4G15820, AT4G15940, AT4G15960, AT4G16070, AT4G16080, AT4G16095, AT4G16180, AT4G16190, AT4G16220, AT4G16360, AT4G16451,
AT4G16580, AT4G16630, AT4G16790, AT4G16810, AT4G17650, AT4G17765, AT4G17840, AT4G18060, AT4G18070, AT4G18220, AT4G18282, AT4G18380, AT4G18395, AT4G18460, AT4G18650, AT4G19380, AT4G19760, AT4G19820, AT4G19830, AT4G19900, AT4G19980, AT4G21105, AT4G21140, AT4G21213, AT4G21640,
AT4G21650, AT4G22190, AT4G22230, AT4G22650, AT4G22800, AT4G22810, AT4G22830, AT4G22870, AT4G22960, AT4G22990, AT4G23340, AT4G23490, AT4G23493, AT4G23540, AT4G23580, AT4G23670, AT4G23915, AT4G23960, AT4G24070, AT4G24340, AT4G24480, AT4G24530, AT4G25210, AT4G25300, AT4G25400,
AT4G25660, AT4G25730, AT4G25790, AT4G25830, AT4G25835, AT4G25885, AT4G25890, AT4G25900, AT4G26005, AT4G26010, AT4G26220, AT4G26225, AT4G26230, AT4G26480, AT4G26485, AT4G26550, AT4G26620, AT4G27220, AT4G27510, AT4G27570, AT4G27900, AT4G28020, AT4G28100, AT4G28340, AT4G28350,
AT4G28650, AT4G28830, AT4G29200, AT4G29680, AT4G29870, AT4G30030, AT4G30130, AT4G30650, AT4G30780, AT4G30840, AT4G30845, AT4G30872, AT4G30975, AT4G31020, AT4G31260, AT4G31265, AT4G31450, AT4G31690, AT4G31695, AT4G31880, AT4G31985, AT4G32120, AT4G32130, AT4G32390, AT4G32610,
AT4G32800, AT4G32870, AT4G33280, AT4G33730, AT4G33800, AT4G33810, AT4G33900, AT4G33945, AT4G33970, AT4G34170, AT4G34270, AT4G34272, AT4G34280, AT4G34660, AT4G34730, AT4G34790, AT4G35710, AT4G35720, AT4G35750, AT4G35837, AT4G35840, AT4G35940, AT4G36080, AT4G36150, AT4G36170,
AT4G36610, AT4G36750, AT4G36970, AT4G37022, AT4G37210, AT4G37220, AT4G37660, AT4G38010, AT4G38020, AT4G38300, AT4G38340, AT4G38401, AT4G38932, AT4G38940, AT4G39150, AT4G39160, AT4G39170, AT4G39240, AT4G39470, AT4G39760, AT4G39865, AT5G01080, AT5G01210, AT5G01290, AT5G01610,
AT5G01740, AT5G01849, AT5G01850, AT5G01950, AT5G01970, AT5G02140, AT5G02210, AT5G02450, AT5G02530, AT5G02660, AT5G02910, AT5G03120, AT5G03450, AT5G03452, AT5G03460, AT5G03610, AT5G03980, AT5G03990, AT5G04090, AT5G04238, AT5G04267, AT5G04700, AT5G04780, AT5G04790, AT5G04800,
AT5G04860, AT5G05100, AT5G05280, AT5G05282, AT5G05400, AT5G05790, AT5G05795, AT5G05890, AT5G05990, AT5G06120, AT5G06520, AT5G06610, AT5G06670, AT5G06940, AT5G06990, AT5G07140, AT5G07572, AT5G07600, AT5G07610, AT5G07940, AT5G08220, AT5G08270, AT5G08310, AT5G08400, AT5G09310,
AT5G09445, AT5G09710, AT5G09711, AT5G09876, AT5G09975, AT5G09995, AT5G10160, AT5G10340, AT5G10370, AT5G10580, AT5G10605, AT5G10620, AT5G10700, AT5G10740, AT5G10745, AT5G10970, AT5G11020, AT5G11080, AT5G11475, AT5G11610, AT5G11850, AT5G11980, AT5G12043, AT5G12050, AT5G12110,
AT5G12323, AT5G12910, AT5G12940, AT5G13225, AT5G13230, AT5G13350, AT5G13720, AT5G13920, AT5G14105, AT5G14240, AT5G14602, AT5G14610, AT5G14680, AT5G15010, AT5G15030, AT5G15040, AT5G15050, AT5G15220, AT5G15260, AT5G15660, AT5G15802, AT5G16110, AT5G16340, AT5G16610, AT5G16680,
AT5G16920, AT5G16980, AT5G17070, AT5G17073, AT5G17110, AT5G17150, AT5G17440, AT5G17570, AT5G17610, AT5G17720, AT5G17795, AT5G18475, AT5G18600, AT5G18661, AT5G19095, AT5G19110, AT5G19190, AT5G19390, AT5G19490, AT5G19500, AT5G19510, AT5G19580, AT5G19680, AT5G19800, AT5G19830,
AT5G19875, AT5G19880, AT5G19950, AT5G20045, AT5G20100, AT5G20130, AT5G20160, AT5G20430, AT5G21020, AT5G21110, AT5G21970, AT5G22355, AT5G22430, AT5G22680, AT5G22690, AT5G22960, AT5G22970, AT5G23110, AT5G23850, AT5G23970, AT5G24070, AT5G24155, AT5G24190, AT5G24500, AT5G24510,
AT5G24570, AT5G24580, AT5G25415, AT5G25450, AT5G25580, AT5G25770, AT5G25960, AT5G26200, AT5G26330, AT5G26610, AT5G26620, AT5G26673, AT5G26692, AT5G26710, AT5G26770, AT5G27290, AT5G27300, AT5G27650, AT5G28237, AT5G28320, AT5G28465, AT5G28630, AT5G28823, AT5G28919, AT5G29044,
AT5G29070, AT5G32460, AT5G33439, AT5G33806, AT5G34828, AT5G34930, AT5G35200, AT5G35470, AT5G35525, AT5G35605, AT5G35740, AT5G36210, AT5G36228, AT5G36300, AT5G37050, AT5G37170, AT5G37240, AT5G37340, AT5G37450, AT5G37485, AT5G37490, AT5G37540, AT5G37670, AT5G37690, AT5G37730,
AT5G37750, AT5G38050, AT5G38080, AT5G38090, AT5G38250, AT5G38260, AT5G38390, AT5G38396, AT5G38890, AT5G38895, AT5G38920, AT5G38940, AT5G39530, AT5G39535, AT5G39630, AT5G39770, AT5G39785, AT5G39870, AT5G39880, AT5G39895, AT5G39940, AT5G40000, AT5G40020, AT5G40030, AT5G40070,
AT5G40180, AT5G40275, AT5G40900, AT5G40980, AT5G41110, AT5G41390, AT5G41605, AT5G41850, AT5G41908, AT5G42232, AT5G42490, AT5G42530, AT5G42850, AT5G42880, AT5G42950, AT5G44005, AT5G44306, AT5G44345, AT5G44495, AT5G44500, AT5G44568, AT5G44569, AT5G44570, AT5G44680, AT5G44900,
AT5G44990, AT5G45180, AT5G45220, AT5G45670, AT5G46013, AT5G46130, AT5G46170, AT5G46420, AT5G46440, AT5G46530, AT5G46550, AT5G46560, AT5G46720, AT5G46871, AT5G47180, AT5G47250, AT5G47260, AT5G47390, AT5G47510, AT5G47790, AT5G47800, AT5G48050, AT5G48270, AT5G48370, AT5G48515,
AT5G48830, AT5G48835, AT5G48860, AT5G48990, AT5G49000, AT5G49100, AT5G49110, AT5G49138, AT5G49250, AT5G49430, AT5G49448, AT5G49750, AT5G49850, AT5G49870, AT5G49990, AT5G50220, AT5G50230, AT5G50805, AT5G50930, AT5G51000, AT5G51010, AT5G51055, AT5G51190, AT5G51270, AT5G51590,
AT5G51845, AT5G51920, AT5G52070, AT5G52220, AT5G52380, AT5G52430, AT5G52450, AT5G52490, AT5G52545, AT5G52547, AT5G52610, AT5G53150, AT5G53451, AT5G53592, AT5G53690, AT5G53700, AT5G53830, AT5G53895, AT5G53960, AT5G54040, AT5G54095, AT5G54300, AT5G54720, AT5G55140, AT5G55340,
AT5G55510, AT5G55550, AT5G56040, AT5G56369, AT5G56410, AT5G56850, AT5G56920, AT5G57080, AT5G57100, AT5G57200, AT5G57330, AT5G57340, AT5G57500, AT5G58000, AT5G58100, AT5G58400, AT5G58410, AT5G58530, AT5G58610, AT5G59305, AT5G59540, AT5G59680, AT5G59900, AT5G60285, AT5G60290,
AT5G60390, AT5G60630, AT5G60963, AT5G61090, AT5G61170, AT5G61340, AT5G61345, AT5G61350, AT5G61520, AT5G61530, AT5G61550, AT5G61670, AT5G62400, AT5G62576, AT5G62720, AT5G62900, AT5G62950, AT5G63195, AT5G63200, AT5G63380, AT5G63460, AT5G64650, AT5G64735, AT5G64910, AT5G65030,
AT5G65305, AT5G65360, AT5G65370, AT5G65500, AT5G65660, AT5G65860, AT5G66050, AT5G66052, AT5G66120, AT5G66211, AT5G66220, AT5G66230, AT5G66330, AT5G66340, AT5G66420, AT5G66550, AT5G66558, AT5G66562, AT5G66564, AT5G66567, AT5G66830, AT5G67010, AT5G67020, AT5G67040, AT5G67050,
AT5G67150, AT5G67411, AT5G67490, AT5G67540, AtATG18a, ATATH8, ATB' GAMMA, ATC, ATCSLA15, ATG18H, ATH1, ATH13, AtHB23, ATHM3, AtIPCS1, ATL1F, ATL3, ATL4H, ATLP-1, ATML1, ATMPK13, AtNug2, ATPK7, ATR2, ATRAD17,
ATRPAC42, ATSBT5.2, AUG3, AUX1, AXL, BAG4, BAG6, BAM4, BAT1, BB, BBX9, BCS1, BEE1, BEL1, BETA-VPE, BG3, BGAL2, BGAL7, BGL2, BGLU33, BGLU34, bHLH093, bHLH38, bHLH39, BIK1,
BLH11, BLH5, BLH7, BME3, BOA, BOR4, BRCC36B, BRL1, BRS1, bZIP1, BZIP24, bZIP43, BZIP61, bZIP7, bZIP70, C2, CA1, CA2, CAM1, Cand3, CAP1, CAX2, CB5-C, CB5-D, CBL,
CBL5, CBL6, CBL8, CCB1, CCR3, CCX4, CDC25, CDC6, CDI, CDKC;1, CDKD1;3, CDPK6, CDS1, CEL5, CER2, CFM2, CHR38, CHR42, CHX16, CHX24, CIB5, CIL, CIPK18, CIPK26, CKB1,
CKL2, CKX2, CLC-A, CLE12, CLE2, CLE27, CLE3, CLE43, CLE5, CLE6, CLE9, CLT1, CNBT1, CNI1, COBL1, COPT4, COX15, CPB, CPK13, CPK17, CPK22, CPK29, CPK34, CPK9, CPN20,
cPT4, cPT9, CR4, CRF7, CRK25, CRK31, CRLK1, CRR42, CRT1, CSD1, CSK, CSLA07, CTF2A, CuAO1, CUC1, CUL4, CVL1, CYCA1;2, CYP703A2, CYP714A2, CYP71A12, CYP71A23, CYP71B13, CYP71B31, CYP72C1,
CYP77A4, CYP79F1, CYP79F2, CYP81H1, CYP81K1, CYP82G1, CYP86A1, CYP86A8, CYP86B1, CYP86C1, CYP89A9, CYP96A14P, CYP96A15, CYP96A9, CYSD2, DABB1, DAZ1, DBR1, DCF, DCP1, DCP5, DD11, DDB2, DEG14, DEG2,
DI19, DJ1B, DL1E, DML1, DOF4.3, DOR, DRL1, DSI-1VOC, EB1B, ECHID, ECT11, EDA40, EDA8, eEF-1Bb1, EEL, EIF2, EIF4A1, eIF4E3, eIF6B, ELF3, ELIP1, ELM1, emb1129, EMB1444, EMB1687,
emb1974, EMB2219, EMB2271, EMB2423, emb2444, EMB2763, EMB2785, EMB3010, EMB3108, EMB3129, EMP1, ENODL1, ENODL17, ENODL19, ENP, ER, ER-ANT1, ERA1, ERD1, ERD15, ERD2, ERF12, ERF38, ERL1, ESP,
EXL4, EXL6, EXLA1, EXLA2, EXLB1, EXO70H8, EXPA17, EXPB3, FACT, FAD7, FAF2, FAF4, FAH2, FAP3, FAR4, FAR8, FD4, FHY3, FKBP12, FLA1, FLA13, FLA9, FLK, FLS4, FP3,
FRUCT5, FTRA1, FU, FUM2, FUT13, FZL, G-TMT, G18E, G4, G6PD3, GA20OX1, GAD3, GAD4, GALK, GAPA-2, GAPC2, GATA16, GAUT15, GBF1, GC1, GCL2, GCP4, GDH3, GFAT, GGPS3,
GGT3, GGT4, GH9B15, GL2, GLE1, GLN1.3, GLN1;5, GLR5, GLTP3, GLX2-5, GLY3, GPRI1, GRF2, GRI, GRP17, GRX480, GRXC1, GS2, GSTF14, GSTF2, GSTF6, GSTF8, GSTU11, GSTU13, GSTU2,
GSTU4, GT2, GTE6, GulLO5, GulLO7, GUT15, HA4, HAE, HAI3, HAL3A, HAP13, HAP6, HAP8, HB-3, HB-8, HB22, HB23, HB24, HB27, HB40, HCD1, HD1, HDG2, HIPP20, HMA3,
HMT2, Hrd1A, Hrd1B, HSD3, HSP60, HSP60-2, HTA6, HTB4, HTB9, HTR12, HYL1, IAA1, IAA18, IAA28, IAA6, IAR1, ICK5, ICL, IDD14, IMPA-5, INP1, IPT7, IPT9, IQD12, IQD19,
IQD23, IRE1A, ISA3, ISU1, ISU2, JAC1, JAG, JAL23, JAZ4, KASI, KCO6, KCS13, KCS16, KIPK, KLCR3, KNAT1, KNAT2, KOR2, KT1, KTI1, KU80, La2, LAC13, LAC14, LAP3,
LAP5, LAP6, LARP6a, LBD1, LBD29, LBD37, LBD40, LCR14, LCR2, LCR32, LCR34, LCR37, LCR5, LCR60, LCR61, LCR63, LCR84, LCV2, LDL2, LEA4-5, LGO, LHCA2, LHCB2.3, LHT7, LIN2,
LOB, LOG2, LOH1, LP1, LPLAT1, LPR1, LpxD1, LRR XI-23, LRX1, LSH3, LSH7, LSMT-L, LSU3, LTI30, LTP5, LTPG1, LUL1, LURP1, LUT1, LUT2, MAC5B, MAN2, MAP1C, MAP70-2, MAT3,
MBD3, MBD8, MBP2, MC9, MCC1, MDO1, MEE20, MEE26, MEE29, MEE39, MEE49, MEE57, MEE67, MEF18, MEF19, MEF21, MIA40, MIF2, MIF3, MIPS2, MIR156b, MIR156g, MIR157b, MIR157c, MIR158a,
MIR158b, MIR159c, MIR162a, MIR164a, MIR167a, MIR167b, MIR167c, MIR168a, MIR169h, MIR172c, MIR172e, MIR319b, MIR402, MIR406, MIR419, MIR447a, MIR823, MIR824, MIR829, MIR838, MIR850, MIR852, MKS1, MLO10, MLO4,
MOS11, MSI2, MSL5, MSRB3, MTHFR1, MYB0, MYB108, MYB11, MYB121, MYB16, MYB24, MYB32, MYB33, MYB42, MYB43, MYB52, MYB6, MYB79, NAC004, NAC006, NAC011, NAC015, NAC024, NAC025, NAC038,
NAC052, NAC060, NAC082, NAC089, NAC090, NAC094, NADK1, NADP-ME3, NAGK, NAI1, NAK, NAM, NAP, NBS1, NCED3, NDB1, NDB3, NdhO, NDP1, NEF1, NERD, NF-YA10, NF-YA8, NF-YB12, NF-YB4,
NFS1, NFU1, NFXL2, NG1, NGA4, NHL1, NHL2, NHX2, NIA1, NIK2, NIP4;2, NOL, NOP56, NPH4, NPR3, NPSN12, NRPA1, NRPD4, NS2, NSN1, NTMC2T5.2, NTMC2T6.2, NTRA, NUC, NUC-L2,
NUDT16, NUDT8, OBP4, OFP1, OFP18, OPR1, ORP4A, ORTHL, OVA4, P4H2, P58IPK, PAB2, PAB3, PAC, PAF1, PAI2, PAI3, PAL4, PAP25, PCB2, PCS2, PDE135, PDF1.2, PDF2.5, PDIL1-5,
PDIL5-4, PDK1, PDLP7, PDX1.2, PEN3, PEX11A, PEX13, PEX19-1, PEX7, PFD6, PFK1, PGI1, PGSIP4, PHB5, PHOT1, Phox2, PHS1, PHT1;6, PHYC, PID, PIMT1, PIN5, PIP1A, PIP2;8, PIP2E,
PIP5K1, PIP5K3, PIRL2, PKDM7D, PKS4, PLDGAMMA3, PLDP2, PLP1, PLP4, PLP5, PLP6, PME1, PME5, PMEI1, PMI1, PMI2, PMR5, PMS1, PMSR4, PnsL2, PP2-A1, PP2-A2, PP2-A4, PP2-B1, PP2-B10,
PP2-B12, PP2-B14, PPa1, PPCK2, PPD1, PPOX, PPR596, PR1, PRA1.A1, PRA1.B2, PRA1.B5, PRF5, PRK2A, PRMT6, PRORP1, PRP2, PRP40B, PRP40C, PRX52, PRXR1, PSB28, PSK5, PSRP2, PSRP3/2, PSRP6,
PTAC12, PTAC2, PTM, PTR6, PUCHI, PUM21, PUM22, PUM6, PUP14, PUP2, PUP9, PYL1, PYL10, PYL11, PYL4, PYL6, PYRD, QWRF9, RAB18, RAB8, RABA2c, RABA5a, RABB1C, RABH1e, RAD23B,
RAD52-2, RALFL17, RALFL18, RAN1, RAN4, RANGAP1, RANGAP2, RAP2.10, RAP2.11, RAP74, RBCS1A, RBK2, RBL13, RBP45A, RCI2B, RCY1, RD19, RDR2, RDR6, REM1, REP, RFI2, RGF4, RGF5, RGF8,
RGP1, RHD2, RIC5, RING1, RK1, RKD3, RL1, RL3, RL5, RLM3, RLP13, RLP23, RLP24, RLP27, RLP30, RLP52, RMA3, RNEE/G, ROH1, ROPGEF11, ROXY1, RPA1A, RPL, RPL12-C, RPL34,
RPN5B, rps15ab, RR1, RR12, RSH2, RSH3, RSZ22a, RTE1, RTFL1, RTFL4, RUG3, RUS3, S6K2, SAC3A, SAC3C, SAC8, SAG29, SAP130a, SAUR9, SBI1, SBPASE, SBT4.13, SBT5.4, SCN1, SCPL13,
scpl20, scpl23, scpl25, scpl30, scpl31, SCPL34, SCPL43, SCPL51, SCRL5, SCRL6, SCY1, SDC, SDE3, SDG14, SDG35, SDIR1, SDN2, SDS, SEC14, SEC1B, SEC6, SERAT1;1, SERK2, SETH5, SGB1,
SHA1, SHI, SHN2, SIZ1, SK14, SK19, SK41, SKB1, sks15, sks17, SLP2, SMB, SMC2, SMT1, SMU2, SNF7.2, SNI1, SNL3, SNL4, SNL5, SNM1, SNOR105, SNX2b, SNZ, SOFL2,
SOT16, SP1L2, SPL11, SPL15, SPL4, SPL5, SPP2, SPPA, SPS3F, SQE6, SQS2, SR1, SRF6, SRS6, SRX, SSL4, ST2B, STOMAGEN, STP14, STR18, STY1, SULTR1;2, SULTR3;2, SUT2, SUVH3,
SVL3, SVR3, SWEET12, SYCO ARATH, SYD, SYP31, SYTB, TAFII15, TAR1, TAS3, TBL18, TBL3, TBL43, TCP17, TCP2, TCP4, TEL2, TET14, TET3, TGA7, TGG1, TGG2, THA2, THI2.1, THI2.2,
Tic20-IV, TIC21, Tic62, TIF3H1, TKI1, TLL1, TLP8, TMO6, TOC75-IV, TPPI, TPR15, TPS8, TPS9, TPST, TRI, TRM9, TRX1, TRX5, TRZ3, TT2, TT4, TTL2, TTL3, TTN1, TUA3,
TUB1, TUB4, TUF, TWD1, TWN2, U1.5, U11/U12-31K, U3B, UBC1, UBC17, UBC18, UBC22, UBC35, UBC7, UBP10, UBP23, UBP26, UBQ6, UCN, UGLYAH, UGT75B1, UGT76D1, UKL3, ULT2, UMAMIT15,
UNE14, UNE17, UPF3, UPL6, URH2, UTR6, UTr7, VAMP728, VCL1, VDAC2, VDAC5, VDD, VSR2, WAKL6, WAVH1, WDR55, WHY1, WIH2, WIP1, WNK5, WOX1, WOX10, WOX12, WOX2, WOX4,
WOX8, WRKY13, WRKY28, WRKY33, WRKY34, WRKY39, WRKY56, WRKY59, WRKY62, WRKY70, WRKY9, XBAT31, XBCP3, XCT, XK-2, XTH1, XTH11, XTH13, XTH16, XTH24, XTH6, XYP2, YAB2, YLS2, YLS5,
YUC11, YUC4, ZCF125, ZFP11, ZFP2, ZFP3, ZFP8, ZIP1, ZIP12, ZIP4, ZML2, ZPR2, ZYP1b

Regulon: SRS7 binding targets
Family: SRS
Product: SHI-related sequence 7
GEO sample: GSM1925640
